# PMC7300082-41598 2020 66556 MOESM11 ESM.xlsx-Supplementary Table 10-NR4A3 NR4A3

Organism: Homo sapiens
Source: Enrichr library Rummagene transcription factors
Set type: gene sets mined from supplementary tables of open-access papers
Resource: https://rummagene.com/

Genes (47):
- ABCA6 (ATP binding cassette subfamily A member 6)
- ACOT1 (acyl-CoA thioesterase 1)
- ACOT2 (acyl-CoA thioesterase 2)
- BMPR1B (bone morphogenetic protein receptor type 1B)
- CACNA1I (calcium voltage-gated channel subunit alpha1 I)
- CASP1 (caspase 1)
- CD9 (CD9 molecule)
- CMKLR1 (chemerin chemokine-like receptor 1)
- COL3A1 (collagen type III alpha 1 chain)
- CTNNA1 (catenin alpha 1)
- CXCL1 (C-X-C motif chemokine ligand 1)
- CXCL2 (C-X-C motif chemokine ligand 2)
- CXCL3 (C-X-C motif chemokine ligand 3)
- DST (dystonin)
- EPSTI1 (epithelial stromal interaction 1)
- F3 (coagulation factor III, tissue factor)
- FAS (Fas cell surface death receptor)
- GABRA1 (gamma-aminobutyric acid type A receptor subunit alpha1)
- GUCY1A1 (guanylate cyclase 1 soluble subunit alpha 1)
- H1-0 (H1.0 linker histone)
- H2AX (H2A.X variant histone)
- HRAS (HRas proto-oncogene, GTPase)
- HSD11B1 (hydroxysteroid 11-beta dehydrogenase 1)
- IFNGR1 (interferon gamma receptor 1)
- IL4R (interleukin 4 receptor)
- LRPPRC (leucine rich pentatricopeptide repeat containing)
- ME2 (malic enzyme 2)
- MLLT10 (MLLT10 histone lysine methyltransferase DOT1L cofactor)
- NDUFV2 (NADH:ubiquinone oxidoreductase core subunit V2)
- PDGFB (platelet derived growth factor subunit B)
- PRKCB (protein kinase C beta)
- RFC4 (replication factor C subunit 4)
- RPS3 (ribosomal protein S3)
- RTP4 (receptor transporter protein 4)
- SERPINE1 (serpin family E member 1)
- SLC29A2 (solute carrier family 29 member 2)
- SLC7A5 (solute carrier family 7 member 5)
- SOCS1 (suppressor of cytokine signaling 1)
- STAG1 (STAG1 cohesin complex component)
- STX5 (syntaxin 5)
- TAAR1 (trace amine associated receptor 1)
- TAAR9 (trace amine associated receptor 9)
- TATDN2 (TatD DNase domain containing 2)
- TGFBRAP1 (transforming growth factor beta receptor associated protein 1)
- TIMP3 (TIMP metallopeptidase inhibitor 3)
- TPI1 (triosephosphate isomerase 1)
- UGCG (UDP-glucose ceramide glucosyltransferase)

Study: PMC7300082
